Organism: Homo sapiens
Source: Gene Ontology annotations
Aspect: biological process
Evidence codes: IBA biological aspect of ancestor; IDA direct assay; IEA electronic annotation; IMP mutant phenotype; NAS non-traceable author statement; TAS traceable author statement

Genes annotated directly (14):
- BCR (BCR activator of RhoGEF and GTPase): involved in, IMP PMID:23940119; IBA
- ARHGEF2 (Rho/Rac guanine nucleotide exchange factor 2): involved in, NAS PMID:11912491; IBA
- EPS8 (EGFR pathway substrate 8, signaling adaptor): involved in, IBA; IEA
- EPS8L2 (EPS8 signaling adaptor L2): involved in, IDA PMID:14565974; IBA; IEA
- PKP4 (plakophilin 4): involved in, IDA PMID:17115030
- KANK2 (KN motif and ankyrin repeat domains 2): involved in, IMP PMID:25961457; IEA
- EPS8L1 (EPS8 signaling adaptor L1): involved in, IDA PMID:14565974; IBA; IEA
- ARHGDIB (Rho GDP dissociation inhibitor beta): involved in, IDA PMID:7512369; IMP PMID:8262133
- MYO9B (myosin IXB): involved in, IMP PMID:26529257
- SYNPO2 (synaptopodin 2): involved in, IDA PMID:22915763
- OPHN1 (oligophrenin 1): involved in, IMP (has input ROCK1; regulates cell morphogenesis involved in neuron differentiation) PMID:27160703
- ARHGDIA (Rho GDP dissociation inhibitor alpha): involved in, IMP PMID:8262133
- RAF1 (Raf-1 proto-oncogene, serine/threonine kinase): involved in, TAS PMID:16649144
- KANK1 (KN motif and ankyrin repeat domains 1): involved in, IMP PMID:25961457; IEA

Genes annotated directly: involved in, IBA (13):
EPS8L3, DOCK11, DOCK8, STARD8, DOCK7, DOCK10, ARHGEF28, DLC1, ABR, DOCK9, DOCK6, STARD13, ARHGEF18

Genes annotated directly: involved in, IEA (4):
ARHGAP20, CDC42SE1, CDC42SE2, TAGAP

Shown not to apply (1):
- PDCD10 (programmed cell death 10): involved in, IMP PMID:20332113

Further genes annotated to more specific terms (60):
MIR223, ARHGEF3, ABL1, ITGA3, ARRB1, CHORDC1, ARHGEF16, ROBO1, TNFAIP1, NRP1, CSNK1A1, CCL19, ARHGEF5, NET1, ABL2, FXR1, F2RL1, HEG1, ADGRG1, TEK, AKAP13, ABCA1, ERBB2, MIR21, PRAG1,
MYOC, SYNPO2L, APOC3, RAC1, ABRA, FERMT2, TAX1BP3, RIT2, LPAR1, RALBP1, MCF2L, ARHGAP35, CCR7, PLXNB1, RTN4R, APOA1, FLCN, RIPOR2, GPR55, RASIP1, KCTD13, KCTD10, GPR4, CUL3, RIPOR1,
SEMA4D, F2R, ARHGEF10, CCDC125, ARHGAP30, F11R, APOE, ARHGEF15, SCAI, COL3A1

GO term: regulation of Rho protein signal transduction
Any process that modulates the frequency, rate or extent of Rho protein signal transduction.
Identifier: GO:0035023
Parent terms: is a regulation of small GTPase mediated signal transduction
Regulates: regulates Rho protein signal transduction
Child terms with annotated genes: regulation of Cdc42 protein signal transduction (12); negative regulation of Rho protein signal transduction (21); positive regulation of Rho protein signal transduction (30)
